# adult insulin secreting cell of pars intercerebralis

Organism: Drosophila melanogaster
Source: Alliance of Genome Resources curated wild-type expression

Insulin-producing neurosecretory cell of the adult pars intercerebralis that innervates the corpus cardiacum and corpus allatum, and branches before exiting the brain. It extends thin branches laterally in the dorsal protocerebrum, shorter branches along the cell neurites in the dorsal part of the median bundle and has extensive arborizations in the tritocerebrum (Enell et al., 2010). A single axon extends ventrally, branching just before exiting the brain, emerging as two branches that follow the aorta and innervate the corpus cardiacum in the ring gland and the hypocerebral ganglion, near the cardiac valve of the midgut. One of the branches follows the stalk of the crop, while the other bifurcates, with each of these branches extending along each side of the midgut (Cao and Brown, 2001). There are approximately 7-9 of these cells from each hemisphere with their cell bodies clustering in the pars intercerebralis at late pupal stages (Cao and Brown, 2001, Broughton et al., 2005, Cao et al., 2014; McKim et al., 2024). These cells co-express Ilp2, Ilp3 and Ilp5 mRNA (Broughton et al., 2005).

Genes expressed here (47):
- 5-HT1A (5-hydroxytryptamine (serotonin) receptor 1A): (adult stage, in situ reporter) PMID:21818550
- Arf6 (ADP ribosylation factor 6): (adult stage, in situ reporter) PMID:23223291
- AstC-R2 (Allatostatin C receptor 2): (adult stage, in situ reporter) PMID:35121731
- Dh44 (Diuretic hormone 44): (adult stage, transcript expression) PMID:24766812
- dome (domeless): (adult stage, in situ reporter) PMID:23021220
- Dsk (Drosulfakinin): (adult stage, immunohistochemistry) PMID:22969751; (adult stage, in situ reporter) PMID:31628317
- ey (eyeless): (adult stage, in situ reporter) PMID:21209905; (adult stage, immunohistochemistry) PMID:18852455
- fru (fruitless): (adult stage, in situ reporter) PMID:31628317
- GABA-B-R2 (metabotropic GABA-B receptor subtype 2): (adult stage, in situ reporter) PMID:21209905; (adult stage, immunohistochemistry) PMID:21209905
- Gad1 (Glutamic acid decarboxylase 1): (adult stage, immunohistochemistry) PMID:21209905
- Gr28b (Gustatory receptor 28b): (adult stage, in situ reporter) PMID:35176227
- Ilp1 (Insulin-like peptide 1): (pharate adult stage P11, in situ reporter) PMID:27197757; (pharate adult stage P9, in situ reporter) PMID:27197757; 28 more
- Ilp2 (Insulin-like peptide 2): (pharate adult stage P13, immunohistochemistry) PMID:27197757; (pharate adult stage P12(ii), immunohistochemistry) PMID:27197757; 43 more
- Ilp3 (Insulin-like peptide 3): (pharate adult stage P13, immunohistochemistry) PMID:27197757; (pharate adult stage P9, immunohistochemistry) PMID:27197757; 16 more
- Ilp5 (Insulin-like peptide 5): (adult stage, in situ reporter) PMID:27197757; (pharate adult stage P12(ii), immunohistochemistry) PMID:27197757; 14 more
- Mpc1 (Mitochondrial pyruvate carrier): (adult stage, immunohistochemistry) PMID:27656398
- Rab1 (Rab1): (adult stage, in situ reporter) PMID:22844416
- Rab10 (Rab10): (adult stage, in situ reporter) PMID:22844416
- Rab11 (Rab11): (adult stage, in situ reporter) PMID:22844416
- Rab14 (Rab14): (adult stage, in situ reporter) PMID:22844416
- Rab18 (Rab18): (adult stage, in situ reporter) PMID:22844416
- Rab19 (Rab19): (adult stage, in situ reporter) PMID:22844416
- Rab2 (Rab2): (adult stage, in situ reporter) PMID:22844416
- Rab23 (Rab23): (adult stage, in situ reporter) PMID:22844416
- Rab26 (Rab26): (adult stage, in situ reporter) PMID:22844416
- Rab3 (Rab3): (adult stage, in situ reporter) PMID:22844416
- Rab30 (Rab30): (adult stage, in situ reporter) PMID:22844416
- Rab32 (Rab32): (adult stage, in situ reporter) PMID:22844416
- Rab35 (Rab35): (adult stage, in situ reporter) PMID:22844416
- Rab39 (Rab39): (adult stage, in situ reporter) PMID:22844416
- Rab4 (Rab4): (adult stage, in situ reporter) PMID:22844416
- Rab5 (Rab5): (adult stage, in situ reporter) PMID:22844416
- Rab6 (Rab6): (adult stage, in situ reporter) PMID:22844416
- Rab7 (Rab7): (adult stage, in situ reporter) PMID:22844416
- Rab8 (Rab8): (adult stage, in situ reporter) PMID:22844416
- Rab9 (Rab9): (adult stage, in situ reporter) PMID:22844416
- RabX1 (RabX1): (adult stage, in situ reporter) PMID:22844416
- RabX4 (RabX4): (adult stage, in situ reporter) PMID:22844416
- RabX6 (RabX6): (adult stage, in situ reporter) PMID:22844416
- Rdl (Resistant to dieldrin): (adult stage, in situ reporter) PMID:21209905; (adult stage, immunohistochemistry) PMID:21209905
- SIFa (SIFamide): (adult stage, transcript expression) PMID:24766812; (adult stage, immunohistochemistry) PMID:15219831
- sNPF-R (short neuropeptide F receptor): (adult stage, in situ reporter) PMID:22361394; (adult stage, in situ reporter) PMID:23760890
- sug (sugarbabe): (adult stage, RNA in situ) PMID:21159815
- tank (tank): (adult stage, in situ reporter) PMID:23658154
- TkR86C (Tachykinin-like receptor at 86C): (adult stage, immunohistochemistry) PMID:19022310
- VGAT (Vesicular GABA Transporter): (adult stage, in situ reporter) PMID:23021220
- VGlut (Vesicular glutamate transporter): (adult stage, transcript expression) PMID:24766812

Identifier: FBbt:00110107
Synonyms: adult insulin producing cell of brain; adult m-NSC DILP
Parent terms: is a insulin secreting cell of pars intercerebralis; is a adult neurosecretory cell of pars intercerebralis; is a adult gut-innervating neuron; is a adult peptidergic neuron; is a adult ring gland projection neuron
Child terms with annotated genes: adult Drosulfakinin neuron of pars intercerebralis (1)
